podocyte cell migration
Danio rerio, ZFIN single-gene phenotypes, by affected structure or process

The orderly movement of a podocyte from one site to another, often during the development of a multicellular organism or multicellular structure. A podocyte is a specialized kidney epithelial cell.

Identifier: GO:0090521
Synonyms: glomerular visceral epithelial cell migration
Parent terms: is a epithelial cell migration
Aspect: biological process

Genes whose perturbation gives this phenotype (1):
- prkci (protein kinase C, iota): (decreased process quality) TU + MO1-prkci ZDB-PUB-141203-60
